Organism: Homo sapiens
Source: GenCC gene-disease validity submissions

Genes (2):
- FREM1 (FRAS1 related extracellular matrix 1): supportive (autosomal dominant, Orphanet) PMID:21931569
- FGFR1 (fibroblast growth factor receptor 1): supportive (autosomal dominant, Orphanet) PMID:11173846

Disease: isolated trigonocephaly
Identifier: MONDO:0018065
